Organism: Homo sapiens
Source: MSigDB 2026.2.Hs, GO biological process

Members (41):
AKR1B15 CHST10 CYP19A1 CYP1A1 CYP1A2 CYP1B1 CYP2C8 CYP2C9 CYP2D6 CYP3A4 CYP3A5 CYP3A7 DHRS11 HSD17B1 HSD17B10 HSD17B11 HSD17B12 HSD17B2 HSD17B4 HSD17B6 HSD17B7 HSD17B8 HSD3B1 RDH8 SULT1A1
SULT1E1 UGT1A1 UGT1A10 UGT1A3 UGT1A4 UGT1A5 UGT1A6 UGT1A7 UGT1A8 UGT1A9 UGT2B11 UGT2B15 UGT2B17 UGT2B28 UGT2B4 UGT2B7

Set: GOBP_ESTROGEN_METABOLIC_PROCESS
estrogen metabolic process
Exact source: GO:0008210
